Disease: Smith-Lemli-Opitz syndrome
Species: Homo sapiens
Database: Alliance of Genome Resources disease annotations
Description: An autosomal recessive disorder of CHOLESTEROL metabolism. It is caused by a deficiency of 7-dehydrocholesterol reductase, the enzyme that converts 7-dehydrocholesterol to cholesterol, leading to an abnormally low plasma cholesterol. This syndrome is characterized by multiple CONGENITAL ABNORMALITIES, growth deficiency, and INTELLECTUAL DISABILITY.
Identifier: DOID:14692
Synonyms: 7-Dehydrocholesterol Reductase Deficiency; DHCR7-RELATED CONDITION; Hyperotosis Corticalis Generalisata Familiaris; Lethal Acrodysgenital Syndrome; Polydactyly, Sex Reversal, Renal Hypoplasia, And Unilobar Lung; RSH SLO Syndrome
Parent terms: is a steroid inherited metabolic disorder; is a syndrome; is a lipid metabolism disorder; is a Dyslipidemias; is a Multiple Abnormalities
Evidence codes: IAGP association of genotype and phenotype; IEA electronic annotation

Associated genes (2):
- PAX6 (paired box 6): marker via orthology, IEA based on Pax6 (Rno)
- DHCR7 (7-dehydrocholesterol reductase): implicated, IAGP PMID:9683613; IAGP | implicated via orthology, IEA based on Dhcr7 (Mmu), dhcr7 (Dre)
